# PKNOX1 (PBX/knotted 1 homeobox 1) (part 1 of 3)

Organism: Homo sapiens
Source: TFLink, small- and large-scale evidence

Targets (9672):
A3GALT2, AAAS, AACS, AAGAB, AAK1, AAMDC, AAMP, AANAT, AAR2, AARD, AARS1, AARS2, AARSD1, AASDH, AASDHPPT, AASS, AATF, ABAT, ABCA1, ABCA2, ABCA3, ABCA5, ABCA7, ABCA8, ABCB10,
ABCB4, ABCB7, ABCB8, ABCB9, ABCC1, ABCC3, ABCC4, ABCC5, ABCD3, ABCF1, ABCF2, ABCF3, ABCG1, ABCG4, ABHD1, ABHD10, ABHD12, ABHD14B, ABHD16A, ABHD17A, ABHD17B, ABHD2, ABHD3, ABHD4, ABHD5,
ABHD8, ABITRAM, ABLIM1, ABLIM2, ABR, ABT1, ACAA1, ACAA2, ACACA, ACAD10, ACAD11, ACAD8, ACAD9, ACADM, ACADSB, ACAN, ACAP2, ACAP3, ACAT1, ACAT2, ACBD3, ACBD4, ACBD5, ACBD6, ACCS,
ACD, ACE, ACER3, ACHE, ACIN1, ACKR2, ACLY, ACO2, ACOT2, ACOT7, ACOT8, ACOT9, ACOX1, ACOX2, ACOX3, ACP1, ACP2, ACP5, ACSBG1, ACSBG2, ACSF2, ACSF3, ACSL3, ACSL4, ACSL5,
ACSL6, ACSM1, ACSM3, ACSM4, ACSS1, ACSS2, ACSS3, ACTB, ACTL6A, ACTL6B, ACTMAP, ACTN1, ACTN2, ACTN3, ACTN4, ACTR1A, ACTR1B, ACTR2, ACTR3, ACTR3C, ACTR5, ACTRT3, ACVR1, ACVR2A, ACVR2B,
ACVRL1, ACY1, ACY3, ACYP1, ACYP2, ADAD2, ADAM10, ADAM15, ADAM17, ADAM22, ADAM29, ADAM33, ADAM8, ADAM9, ADAMTS1, ADAMTS10, ADAMTS14, ADAMTS17, ADAMTS3, ADAMTS4, ADAMTS6, ADAMTSL5, ADAP1, ADAP2, ADAR,
ADARB1, ADARB2, ADAT1, ADAT2, ADAT3, ADCK5, ADCY5, ADCY6, ADCY7, ADCYAP1, ADD1, ADD3, ADGRA3, ADGRB1, ADGRB2, ADGRB3, ADGRD1, ADGRE1, ADGRE3, ADGRF2P, ADGRF3, ADGRF5, ADGRG1, ADGRG3, ADGRG5,
ADGRG7, ADGRL1, ADGRL2, ADGRL3, ADGRV1, ADH5, ADHFE1, ADIPOR1, ADIPOR2, ADISSP, ADK, ADM, ADNP, ADNP2, ADORA1, ADORA2A, ADORA2B, ADPRHL1, ADPRM, ADPRS, ADRA1D, ADRM1, ADSL, ADSS2, ADTRP,
AEBP1, AEN, AFF1, AFF3, AFF4, AFG1L, AFG2B, AFG3L2, AFMID, AFTPH, AGAP2, AGAP3, AGBL3, AGBL5, AGFG2, AGGF1, AGL, AGO1, AGO2, AGO4, AGPAT1, AGPAT3, AGPAT4, AGPAT5, AGPS,
AGRN, AGTPBP1, AGTR1, AHCYL1, AHCYL2, AHDC1, AHI1, AHNAK, AHSA1, AHSP, AICDA, AIDA, AIFM1, AIFM2, AIG1, AIMP1, AIMP2, AIP, AIRIM, AJUBA, AK1, AK2, AK5, AK6, AK7,
AK9, AKAP1, AKAP13, AKAP17A, AKAP3, AKAP5, AKAP8, AKAP8L, AKAP9, AKIP1, AKIRIN2, AKNA, AKNAD1, AKR1B15, AKR1C2, AKR1C3, AKR1D1, AKR1E2, AKR7A2, AKT1S1, AKT2, AKTIP, ALAD, ALDH16A1, ALDH18A1,
ALDH1A2, ALDH2, ALDH3A2, ALDH3B1, ALDH3B2, ALDH4A1, ALDH6A1, ALDH9A1, ALDOA, ALDOC, ALG10, ALG10B, ALG11, ALG14, ALG2, ALG5, ALG6, ALG8, ALG9, ALKBH1, ALKBH3, ALKBH4, ALKBH5, ALKBH6, ALKBH7,
ALKBH8, ALOX12, ALOX12B, ALOX5AP, ALOXE3, ALPL, ALS2, ALS2CL, ALYREF, AMBRA1, AMD1, AMER1, AMH, AMIGO2, AMMECR1L, AMN1, AMOT, AMOTL1, AMPD2, AMPD3, AMPH, ANAPC10, ANAPC11, ANAPC13, ANAPC15,
ANAPC16, ANAPC4, ANAPC5, ANG, ANGEL2, ANGPTL1, ANGPTL4, ANK1, ANK2, ANK3, ANKFY1, ANKHD1, ANKHD1-EIF4EBP3, ANKIB1, ANKLE2, ANKMY1, ANKMY2, ANKRA2, ANKRD1, ANKRD10, ANKRD11, ANKRD12, ANKRD13A, ANKRD13C, ANKRD13D,
ANKRD16, ANKRD17, ANKRD22, ANKRD23, ANKRD24, ANKRD26, ANKRD27, ANKRD28, ANKRD31, ANKRD33, ANKRD34A, ANKRD35, ANKRD36, ANKRD36B, ANKRD36C, ANKRD37, ANKRD39, ANKRD42, ANKRD45, ANKRD46, ANKRD49, ANKRD50, ANKRD54, ANKRD6, ANKRD62,
ANKRD65, ANKRD9, ANKS1A, ANKS1B, ANKS3, ANKZF1, ANO1, ANO10, ANO3, ANO6, ANO8, ANOS1, ANP32A, ANP32B, ANP32E, ANPEP, ANTKMT, ANTXR2, ANXA1, ANXA11, ANXA2R, ANXA4, ANXA6, ANXA7, AOC1,
AOC3, AOPEP, AP1AR, AP1B1, AP1G1, AP1G2, AP1M1, AP1S1, AP1S2, AP1S3, AP2A1, AP2A2, AP2B1, AP3B1, AP3B2, AP3D1, AP3M1, AP3M2, AP3S2, AP4B1, AP4M1, AP5M1, AP5S1, AP5Z1, APAF1,
APBA1, APBA3, APBB2, APBB3, APC, APEH, APELA, APEX1, APEX2, API5, APIP, APLF, APLNR, APLP1, APMAP, APOA2, APOBEC2, APOBEC3D, APOBEC3F, APOBEC3G, APOBEC3H, APOBR, APOC2, APOD, APOL3,
APOL6, APOLD1, APOM, APOO, APOOL, APPBP2, APPL1, APPL2, APRT, APTX, AQP1, AQP10, AQP3, AQP4, AQP5, AQP6, AQP8, AQR, AR, ARAF, ARAP1, ARAP2, ARB2A, AREL1, ARF3,
ARF4, ARF6, ARFGAP1, ARFGAP2, ARFGEF2, ARFIP1, ARFIP2, ARFRP1, ARG1, ARGLU1, ARHGAP1, ARHGAP11B, ARHGAP17, ARHGAP18, ARHGAP19, ARHGAP21, ARHGAP23, ARHGAP25, ARHGAP26, ARHGAP27, ARHGAP30, ARHGAP31, ARHGAP33, ARHGAP4, ARHGAP40,
ARHGAP42, ARHGAP45, ARHGAP9, ARHGDIA, ARHGDIB, ARHGEF1, ARHGEF10, ARHGEF11, ARHGEF17, ARHGEF18, ARHGEF2, ARHGEF25, ARHGEF28, ARHGEF3, ARHGEF37, ARHGEF38, ARHGEF39, ARHGEF4, ARHGEF5, ARHGEF6, ARHGEF9, ARID1A, ARID1B, ARID2, ARID3A,
ARID3B, ARID3C, ARID4A, ARID4B, ARID5A, ARID5B, ARIH1, ARIH2, ARK2C, ARK2N, ARL13B, ARL14EP, ARL14EPL, ARL15, ARL16, ARL2, ARL2-SNX15, ARL2BP, ARL3, ARL4A, ARL6IP1, ARL6IP5, ARL6IP6, ARLN, ARMC1,
ARMC3, ARMC6, ARMC8, ARMCX1, ARMCX2, ARMCX4, ARMCX5, ARMCX6, ARMH1, ARMH2, ARMH4, ARNT, ARPC1A, ARPC2, ARPC3, ARPC5, ARPC5L, ARPP19, ARRB1, ARRB2, ARRDC1, ARRDC2, ARRDC3, ARRDC4, ARRDC5,
ARSG, ARSK, ART4, ARV1, ARVCF, ASAH2, ASAH2B, ASAP1, ASAP3, ASB1, ASB10, ASB12, ASB3, ASB5, ASB6, ASB7, ASB8, ASCC1, ASCC2, ASCC3, ASF1A, ASF1B, ASH1L, ASIC1, ASIC4,
ASMTL, ASNS, ASPH, ASPHD1, ASPHD2, ASPM, ASPSCR1, ASS1, ASTL, ASTN2, ASXL1, ASXL2, ATAD1, ATAD2, ATAD2B, ATAD3B, ATAD3C, ATAT1, ATF1, ATF2, ATF3, ATF4, ATF5, ATF6, ATF6B,
ATF7, ATF7-NPFF, ATF7IP, ATG12, ATG14, ATG16L1, ATG16L2, ATG2A, ATG2B, ATG3, ATG4A, ATG4B, ATG4C, ATG4D, ATG5, ATG7, ATG9A, ATG9B, ATL2, ATM, ATMIN, ATOH8, ATOSA, ATOSB, ATOX1,
ATP10D, ATP11A, ATP13A1, ATP13A3, ATP13A4, ATP1A1, ATP1A3, ATP1B2, ATP23, ATP2A2, ATP2A3, ATP2B1, ATP2B2, ATP2B4, ATP2C1, ATP4A, ATP5F1A, ATP5F1B, ATP5F1C, ATP5F1D, ATP5F1E, ATP5IF1, ATP5MC1, ATP5MC2, ATP5MC3,
ATP5MK, ATP5PB, ATP5PD, ATP5PF, ATP6AP1, ATP6AP2, ATP6V0A1, ATP6V0A2, ATP6V0B, ATP6V0C, ATP6V0D1, ATP6V0E1, ATP6V0E2, ATP6V1A, ATP6V1C1, ATP6V1D, ATP6V1E1, ATP6V1E2, ATP6V1F, ATP6V1G1, ATP6V1G2, ATP6V1G2-DDX39B, ATP6V1G3, ATP6V1H, ATP7B,
ATP8B3, ATP8B4, ATP9B, ATPAF1, ATPAF2, ATPSCKMT, ATR, ATRAID, ATRIP, ATRX, ATXN10, ATXN2, ATXN2L, ATXN3, ATXN7, ATXN7L1, ATXN7L2, ATXN7L3, ATXN7L3B, AUNIP, AUP1, AURKA, AURKAIP1, AURKB, AUTS2,
AVL9, AVPI1, AXIN2, AXL, AZI2, AZIN1, AZIN2, AZU1, B2M, B3GALNT2, B3GALT1, B3GALT2, B3GALT4, B3GAT3, B3GNT5, B4GALT1, B4GALT2, B4GALT3, B4GALT6, B4GALT7, B4GAT1, B9D1, B9D2, BAALC, BABAM1,
BABAM2, BACE1, BACH1, BACH2, BAD, BAG1, BAG2, BAG4, BAG6, BAHCC1, BAHD1, BAIAP2, BAIAP3, BAK1, BAMBI, BANF1, BANP, BAP1, BAP18, BARD1, BARHL2, BARX2, BATF3, BAX, BAZ1A,
BAZ1B, BAZ2A, BAZ2B, BBIP1, BBOF1, BBOX1, BBS10, BBS12, BBS7, BBX, BCAR1, BCAR3, BCAS2, BCAS3, BCAT1, BCAT2, BCDIN3D, BCKDHA, BCKDHB, BCL10, BCL11A, BCL2, BCL2A1, BCL2L1, BCL2L11,
BCL2L12, BCL2L13, BCL3, BCL6B, BCL7A, BCL7B, BCL7C, BCL9, BCL9L, BCLAF1, BCO2, BCOR, BCR, BCS1L, BDH1, BDKRB2, BECN1, BECN2, BEGAIN, BEND4, BEND6, BEST1, BEST4, BET1L, BEX3,
BFAR, BFSP1, BFSP2, BHLHE40, BICD1, BICD2, BICRA, BICRAL, BIN1, BIN2, BIRC2, BIRC3, BIRC6, BIRC7, BIVM, BKGD, BLCAP, BLM, BLOC1S1, BLOC1S2, BLOC1S3, BLOC1S4, BLOC1S5, BLOC1S5-TXNDC5, BLOC1S6,
BLTP1, BLTP2, BLVRA, BLVRB, BLZF1, BMAL1, BMAL2, BMF, BMI1, BMP1, BMP10, BMP2K, BMP6, BMPR1A, BMPR1B, BMPR2, BMS1, BNC1, BNC2, BNIP2, BNIP3L, BOD1, BOD1L1, BOLA1, BOLL,
BOP1, BORA, BORCS5, BORCS6, BORCS8, BPGM, BPNT1, BPTF, BRAF, BRAP, BRAT1, BRCA1, BRD10, BRD2, BRD3, BRD3OS, BRD4, BRD7, BRD8, BRF1, BRF2, BRI3, BRI3BP, BRICD5, BRINP3,
BRIP1, BRIX1, BRK1, BRME1, BRMS1, BRMS1L, BROX, BRPF3, BRSK1, BRSK2, BRWD1, BRWD3, BSCL2, BSDC1, BSG, BSN, BSND, BST1, BST2, BTBD10, BTBD19, BTBD2, BTBD3, BTBD9, BTD,
BTF3, BTG1, BTG2, BTK, BTLA, BTN2A2, BTRC, BUB1, BUB1B, BUB3, BUD13, BUD23, BYSL, BZW1, BZW2, C10orf143, C10orf53, C10orf55, C10orf90, C11orf16, C11orf21, C11orf24, C11orf68, C11orf71, C11orf96,
C12orf42, C12orf57, C12orf60, C12orf76, C14orf119, C14orf180, C14orf93, C15orf62, C16orf86, C16orf95, C17orf100, C17orf67, C17orf75, C18orf21, C18orf32, C18orf54, C19orf25, C19orf33, C19orf38, C19orf44, C19orf47, C19orf48P, C19orf53, C19orf67, C19orf73,
C19orf81, C1D, C1GALT1, C1GALT1C1, C1orf105, C1orf116, C1orf122, C1orf159, C1orf174, C1orf185, C1orf21, C1orf232, C1orf35, C1orf50, C1orf52, C1orf53, C1orf54, C1orf74, C1QL3, C1QL4, C1QTNF6, C1R, C1RL, C20orf204, C21orf58,
C22orf39, C22orf46P, C2CD2, C2CD2L, C2CD3, C2CD4B, C2CD5, C2orf15, C2orf42, C2orf69, C2orf76, C2orf92, C3, C3AR1, C3orf18, C3orf38, C3orf52, C3orf86P, C4orf33, C4orf36, C4orf46, C5orf15, C5orf22, C5orf34, C5orf47,
C6orf120, C6orf136, C6orf141, C6orf52, C6orf62, C7orf57, C8G, C8orf33, C8orf34, C8orf44, C8orf76, C9, C9orf72, C9orf78, C9orf85, CA1, CA11, CA12, CA13, CA4, CA5B, CAAP1, CAB39L, CABIN1, CACHD1,
CACNA1A, CACNA1C, CACNA1D, CACNA1E, CACNA1G, CACNA2D4, CACNB1, CACNB2, CACNB3, CACNB4, CACNG6, CACNG8, CACTIN, CACUL1, CACYBP, CADM1, CADM2, CAGE1, CALCOCO1, CALCOCO2, CALCRL, CALD1, CALHM3, CALM1, CALM2,
CALM3, CALR, CALR3, CALU, CAMK2N1, CAMK4, CAMKK1, CAMKMT, CAMLG, CAMSAP2, CAMTA1, CAMTA2, CAND1, CANX, CAP1, CAP2, CAPG, CAPN15, CAPN2, CAPN7, CAPN8, CAPNS1, CAPRIN1, CAPRIN2, CAPS2,
CAPSL, CAPZA1, CAPZA2, CARD14, CARD19, CARD6, CARD8, CARD9, CARHSP1, CARINH, CARMIL2, CARNMT1, CARS1, CARS2, CASC3, CASD1, CASKIN2, CASP10, CASP14, CASP2, CASP3, CASP5, CASP6, CASP7, CASP8,
CASP9, CASS4, CAST, CASTOR2, CASTOR3P, CASZ1, CAT, CATIP, CATSPERD, CATSPERG, CAVIN1, CAVIN2, CAVIN3, CBFA2T2, CBFA2T3, CBLB, CBLIF, CBLL1, CBR4, CBX3, CBX4, CBX5, CBX6, CBX8, CC2D1A,
CC2D1B, CC2D2A, CCAR1, CCAR2, CCBE1, CCDC102B, CCDC107, CCDC112, CCDC121, CCDC126, CCDC13, CCDC134, CCDC137, CCDC138, CCDC14, CCDC142, CCDC144A, CCDC15, CCDC159, CCDC163, CCDC167, CCDC169, CCDC171, CCDC174, CCDC175,
CCDC18, CCDC183, CCDC184, CCDC186, CCDC187, CCDC188, CCDC191, CCDC192, CCDC194, CCDC22, CCDC25, CCDC28A, CCDC28A-AS1, CCDC28B, CCDC3, CCDC30, CCDC32, CCDC43, CCDC47, CCDC50, CCDC51, CCDC57, CCDC60, CCDC61, CCDC63,
CCDC66, CCDC70, CCDC71, CCDC71L, CCDC74A, CCDC74B, CCDC77, CCDC8, CCDC80, CCDC82, CCDC83, CCDC85B, CCDC85C, CCDC86, CCDC88A, CCDC88B, CCDC88C, CCDC9, CCDC90B, CCDC91, CCDC97, CCHCR1, CCL2, CCL24, CCL25,
CCL27, CCM2, CCN1, CCN2, CCN5, CCNA2, CCNB1, CCNB1IP1, CCNB2, CCNC, CCND1, CCND2, CCND3, CCNDBP1, CCNE1, CCNE2, CCNF, CCNG1, CCNG2, CCNI, CCNJ, CCNJL, CCNK, CCNL2, CCNT1,
CCNY, CCNYL1, CCP110, CCPG1, CCR3, CCR5, CCR7, CCRL2, CCS, CCSER1, CCSER2, CCT2, CCT3, CCT4, CCT6A, CCT6B, CCT7, CCT8, CCZ1, CCZ1B, CD101, CD109, CD151, CD164, CD164L2,
CD22, CD226, CD276, CD2BP2, CD300A, CD300LB, CD320, CD33, CD34, CD36, CD37, CD3D, CD3E, CD3G, CD44, CD46, CD5, CD53, CD55, CD58, CD59, CD63, CD68, CD69, CD70,
CD80, CD81, CD8A, CD9, CD93, CD96, CDADC1, CDC123, CDC14B, CDC20, CDC20B, CDC23, CDC25A, CDC25B, CDC25C, CDC26, CDC27, CDC37, CDC37L1, CDC40, CDC42, CDC42BPB, CDC42BPG, CDC42EP1, CDC42EP4,
CDC42SE1, CDC45, CDC50A, CDC50B, CDC5L, CDC6, CDC73, CDCA2, CDCA3, CDCA4, CDCA5, CDCA7, CDCA8, CDH1, CDH15, CDH18, CDH24, CDH3, CDHR1, CDHR3, CDIN1, CDIP1, CDIPT, CDK11A, CDK11B,
CDK12, CDK13, CDK16, CDK17, CDK18, CDK19, CDK20, CDK2AP2, CDK4, CDK5, CDK5R2, CDK5RAP1, CDK5RAP2, CDK5RAP3, CDK6, CDK7, CDKAL1, CDKL3, CDKN1A, CDKN1B, CDKN1C, CDKN2A, CDKN2AIP, CDKN2C, CDKN2D,
CDKN3, CDNF, CDON, CDPF1, CDR2, CDS1, CDS2, CDT1, CDV3, CDX2, CDYL, CEACAM19, CEACAM21, CEACAM5, CEACAM7, CEBPG, CEBPZ, CECR2, CELF1, CELF2, CELF3, CELF6, CELSR1, CELSR3, CEMIP2,
CEMP1, CENATAC, CENPA, CENPE, CENPF, CENPH, CENPI, CENPK, CENPL, CENPM, CENPN, CENPP, CENPQ, CENPT, CENPU, CENPW, CENPX, CEP112, CEP120, CEP126, CEP128, CEP131, CEP135, CEP152, CEP164,
CEP170, CEP19, CEP192, CEP20, CEP290, CEP295, CEP295NL, CEP350, CEP41, CEP43, CEP44, CEP55, CEP57, CEP63, CEP68, CEP70, CEP72, CEP78, CEP83, CEP85L, CEP89, CEP95, CEP97, CEPT1, CERCAM,
CERK, CERS4, CERS5, CERS6, CERT1, CES1, CES3, CETN2, CETN3, CFAP119, CFAP141, CFAP144, CFAP184, CFAP20, CFAP206, CFAP20DC, CFAP221, CFAP251, CFAP263, CFAP276, CFAP298, CFAP298-TCP10L, CFAP299, CFAP36, CFAP410,
CFAP418, CFAP45, CFAP57, CFAP61, CFAP68, CFAP90, CFAP92, CFAP95, CFAP96, CFAP97, CFAP97D1, CFAP99, CFB, CFD, CFDP1, CFH, CFLAR, CGB1, CGB7, CGGBP1, CGRRF1, CHAC1, CHAC2, CHAF1A, CHAMP1,
CHCHD10, CHCHD2, CHCHD3, CHCHD4, CHCHD5, CHCHD7, CHCT1, CHD1, CHD1L, CHD2, CHD3, CHD4, CHD6, CHD8, CHD9, CHEK2, CHERP, CHFR, CHI3L1, CHI3L2, CHID1, CHKA, CHKB-CPT1B, CHLSN, CHML,
CHMP1A, CHMP1B, CHMP2A, CHMP2B, CHMP3, CHMP4B, CHMP4C, CHMP5, CHMP7, CHN1, CHP1, CHPF, CHPF2, CHPT1, CHRDL2, CHRM1, CHRM4, CHRNA4, CHRNA6, CHRNB1, CHST12, CHST14, CHST15, CHST2, CHSY1,
CHTF18, CHTF8, CHTOP, CHURC1, CHURC1-FNTB, CIAO1, CIAO2A, CIAO3, CIAPIN1, CIART, CIB1, CIB2, CIBAR1, CIC, CIDEB, CILK1, CIMAP3, CIMIP4, CIMIP5, CINP, CIP2A, CIPC, CIRBP, CIROZ, CIRSR,
CISD1, CISD2, CISD3, CISH, CIT, CITED1, CITED4, CIZ1, CKAP2, CKAP2L, CKLF, CKLF-CMTM1, CKM, CKS1B, CKS2, CLASP1, CLASP2, CLASRP, CLCC1, CLCF1, CLCN3, CLCN5, CLCN6, CLCNKB, CLDN11,
CLDN15, CLDN25, CLDN3, CLDN6, CLDND1, CLDND2, CLEC16A, CLEC17A, CLEC2D, CLGN, CLIC1, CLIC4, CLIC5, CLINT1, CLIP4, CLK1, CLK2, CLK3, CLK4, CLMB, CLMP, CLN3, CLN6, CLN8, CLNS1A,
CLP1, CLPB, CLPP, CLPTM1, CLPTM1L, CLPX, CLSPN, CLSTN3, CLTA, CLTC, CLTCL1, CLU, CLUL1, CLVS1, CLXN, CLYBL, CMC1, CMKLR2, CMPK1, CMTR1, CMTR2, CNBD2, CNBP, CNDP2, CNGA4,
CNIH1, CNIH2, CNIH3, CNIH4, CNKSR1, CNKSR3, CNN1, CNN3, CNNM2, CNNM4, CNOT1, CNOT10, CNOT11, CNOT12, CNOT2, CNOT3, CNOT6, CNOT6L, CNOT7, CNOT8, CNOT9, CNP, CNPY1, CNPY2, CNPY3,
CNPY4, CNR1, CNR2, CNRIP1, CNST, CNTN1, CNTNAP2, CNTRL, CNTROB, COA4, COA5, COA6, COA7, COASY, COBL, COCH, COG2, COG3, COG4, COG5, COG8, COL10A1, COL13A1, COL16A1, COL17A1,
COL4A6, COL5A1, COL5A2, COL7A1, COL8A2, COL9A2, COL9A3, COLEC11, COLGALT1, COLQ, COMMD10, COMMD2, COMMD3, COMMD3-BMI1, COMMD7, COMMD8, COMMD9, COMP, COMTD1, COP1, COPA, COPB2, COPE, COPG2, COPS2,
COPS3, COPS4, COPS7A, COPS7B, COPS8, COPZ1, COPZ2, COQ10A, COQ10B, COQ2, COQ4, COQ5, COQ6, COQ7, COQ8A, COQ8B, COQ9, CORIN, CORO1A, CORO1C, CORO2A, CORO6, CORO7, CORO7-PAM16, COTL1,
COX10, COX11, COX14, COX17, COX18, COX5A, COX5B, COX6A1, COX6B1, COX6C, COX7A2L, COX8A, COXFA4L2, CP, CPA4, CPAP, CPEB1, CPEB2, CPEB3, CPEB4, CPED1, CPLANE1, CPLX2, CPNE4, CPNE5,
CPNE7, CPNE8, CPOX, CPQ, CPS1, CPSF2, CPSF3, CPSF4, CPSF7, CPT1C, CPT2, CPVL, CR1L, CRACDL, CRACR2A, CRACR2B, CRADD, CRAMP1, CRAT, CRB1, CRB3, CREB1, CREB3, CREB3L1, CREB3L2,
CREB3L3, CREB3L4, CREB5, CREBBP, CREBL2, CREBRF, CREG1, CREM, CRHR1, CRIM1, CRIP1, CRIP2, CRIPAK, CRIPT, CRISPLD2, CRK, CRKL, CRLF2, CRLF3, CRNKL1, CROT, CRTC3, CRY2, CRYBB1, CRYBG2,
CRYGN, CRYL1, CRYM, CRYZ, CRYZL1, CS, CSAD, CSAG1, CSDE1, CSE1L, CSF1R, CSF3, CSF3R, CSGALNACT1, CSMD1, CSNK1A1, CSNK1D, CSNK1G1, CSNK1G2, CSNK1G3, CSNK2A1, CSNK2A2, CSNK2B, CSPP1, CSRNP1,
CSRNP3, CSRP1, CSRP2, CST6, CSTF1, CSTF2, CSTF2T, CSTF3, CSTPP1, CT45A10, CTC1, CTCF, CTCFL, CTDNEP1, CTDP1, CTDSP1, CTDSP2, CTDSPL, CTDSPL2, CTF1, CTH, CTHRC1, CTIF, CTLA4, CTNNA3,
CTNNAL1, CTNNB1, CTNNBL1, CTNND1, CTNS, CTPS1, CTR9, CTSA, CTSB, CTSD, CTSH, CTSS, CTTN, CTTNBP2, CTTNBP2NL, CTU1, CTXN1, CUEDC2, CUL1, CUL2, CUL3, CUL4A, CUL4B, CUL7, CUL9,
CUTA, CUX1, CWC15, CWC22, CWC25, CX3CL1, CXCL10, CXCL16, CXCL2, CXCL3, CXCL8, CXCR4, CXCR5, CXorf38, CXorf58, CXorf65, CXXC1, CYB561A3, CYB561D1, CYB5A, CYB5B, CYB5D1, CYB5D2, CYB5R1, CYB5R4,
CYB5R5, CYBA, CYC1, CYCS, CYFIP2, CYLD, CYP11A1, CYP17A1, CYP1A1, CYP1B1, CYP20A1, CYP27A1, CYP2R1, CYP2U1, CYP39A1, CYP3A43, CYP3A5, CYP46A1, CYP4B1, CYP4F11, CYP4F3, CYP4F8, CYP51A1, CYREN, CYRIB,
CYSRT1, CYTH1, CYTH2, CYTH3, CZIB, DAAM1, DAAM2, DAB1, DAB2, DACH2, DACT3, DAD1, DAG1, DAGLB, DAND5, DAO, DAP, DAPK1, DAPK3, DAPP1, DARS2, DAXX, DAZAP1, DAZAP2, DBF4,
DBF4B, DBH, DBI, DBNDD1, DBNL, DBP, DBT, DBX2, DCAF1, DCAF11, DCAF13, DCAF15, DCAF16, DCAF17, DCAF4, DCAF6, DCAF7, DCAF8, DCAKD, DCBLD2, DCDC2B, DCK, DCLK1, DCLRE1A, DCLRE1B,
DCLRE1C, DCP1A, DCP1B, DCPH1, DCPS, DCST2, DCSTAMP, DCTD, DCTN1, DCTN2, DCTN3, DCTN4, DCTN5, DCTN6, DCTPP1, DCUN1D1, DCUN1D2, DCUN1D4, DCUN1D5, DCXR, DDA1, DDB1, DDB2, DDHD1, DDHD2,
DDI2, DDIAS, DDIT3, DDIT4, DDN, DDO, DDOST, DDR1, DDR2, DDX1, DDX10, DDX11, DDX18, DDX19A, DDX19B, DDX21, DDX23, DDX24, DDX27, DDX39A, DDX39B, DDX3X, DDX42, DDX46, DDX47,
DDX49, DDX5, DDX50, DDX51, DDX52, DDX54, DDX55, DDX59, DDX6, DEAF1, DEDD, DEF8, DEFB123, DEFB132, DEGS1, DEK, DELE1, DENND11, DENND1A, DENND1B, DENND1C, DENND2A, DENND2B, DENND2C, DENND3,
DENND4A, DENND4B, DENND5A, DENND5B, DENND6A, DENR, DEPDC1B, DEPDC4, DEPDC5, DEPDC7, DEPP1, DERL1, DERL2, DERL3, DERPC, DES, DESI1, DET1, DEXI, DGAT1, DGCR2, DGCR8, DGKA, DGKE, DGKG,
DGKZ, DGLUCY, DGUOK, DHCR7, DHDDS, DHDH, DHODH, DHPS, DHRS1, DHRS11, DHRS13, DHRS3, DHRS4L2, DHRS7B, DHRSX, DHTKD1, DHX15, DHX29, DHX30, DHX34, DHX35, DHX36, DHX37, DHX38, DHX57,
DHX8, DHX9, DIABLO, DIAPH1, DIAPH2, DIAPH3, DICER1, DIO1, DIPK1A, DIS3, DIS3L, DISC1, DISP1, DIXDC1, DKK3, DKKL1, DLAT, DLC1, DLD, DLEU1, DLG1, DLG2, DLG3, DLG4, DLG5,
DLGAP5, DLK2, DLL1, DLL3, DLL4, DLST, DLX2, DLX4, DMAC2, DMAC2L, DMAP1, DMC1, DMD, DMGDH, DMKN, DMPK, DMRT2, DMTF1, DMWD, DMXL1, DMXL2, DNAAF1, DNAAF11, DNAAF19, DNAAF2,
DNAAF3, DNAAF5, DNAAF6, DNAAF8, DNAAF9, DNAH12, DNAH2, DNAH8, DNAI1, DNAI2, DNAI3, DNAI7, DNAJA1, DNAJB1, DNAJB11, DNAJB12, DNAJB14, DNAJB2, DNAJB4, DNAJB5, DNAJB6, DNAJB8, DNAJC1, DNAJC12, DNAJC13,
DNAJC14, DNAJC16, DNAJC17, DNAJC18, DNAJC19, DNAJC21, DNAJC24, DNAJC25, DNAJC25-GNG10, DNAJC27, DNAJC3, DNAJC30, DNAJC4, DNAJC5, DNAJC5G, DNAJC7, DNAJC8, DNAJC9, DNAL4, DNALI1, DNASE1, DNASE1L1, DNASE1L3, DNASE2, DNHD1,
DNM1, DNM1L, DNM2, DNM3, DNMT3A, DNMT3B, DNPH1, DOC2A, DOCK10, DOCK7, DOCK9, DOHH, DOK4, DOK6, DOLPP1, DONSON, DOP1A, DOP1B, DORIP1, DOT1L, DPAGT1, DPCD, DPEP2NB, DPF1, DPF2,
DPF3, DPH1, DPH2, DPH3, DPH6, DPH7, DPM1, DPM2, DPM3, DPP3, DPP8, DPP9, DPPA2, DPY19L1, DPY19L3, DPY30, DPYSL5, DRAM1, DRAM2, DRAP1, DRAXIN, DRC10, DRC11L, DRC12, DRC3,
DRC4, DRC9, DRG1, DRG2, DROSHA, DSC2, DSCAML1, DSCR4, DSCR8, DSE, DSN1, DSP, DST, DSTN, DSTYK, DTD1, DTD2, DTL, DTNB, DTNBP1, DTWD1, DTWD2, DTX1, DTX3L, DTX4,
DTYMK, DUS1L, DUS3L, DUS4L, DUSP1, DUSP10, DUSP13B, DUSP14, DUSP15, DUSP16, DUSP19, DUSP2, DUSP21, DUSP22, DUSP23, DUSP3, DUSP6, DUSP7, DUSP8, DUT, DUXB, DVL2, DVL3, DXO, DYM,
DYNC1H1, DYNC1I1, DYNC1I2, DYNC2H1, DYNC2I2, DYNC2LI1, DYNLL1, DYNLL2, DYNLRB1, DYNLT1, DYNLT2, DYNLT3, DYNLT4, DYRK1A, DYRK1B, DYRK2, DYSF, DZANK1, DZIP1, DZIP3, E2F1, E2F2, E2F3, E2F4, E2F5,
E2F6, E2F7, E2F8, E4F1, EAF1, EAF2, EAPP, EARS2, EBAG9, EBF1, EBI3, EBNA1BP2, EBP, ECD, ECE1, ECH1, ECHDC1, ECHDC3, ECI2, ECM1, ECPAS, ECSIT, ECT2, EDA, EDARADD,
EDC3, EDDM13, EDEM1, EDEM2, EDEM3, EDF1, EDNRB, EDRF1, EEA1, EED, EEF1A1, EEF1AKMT1, EEF1AKMT2, EEF1B2, EEF1E1, EEF1E1-BLOC1S5, EEF1G, EEF2K, EEF2KMT, EEIG1, EEIG2, EFCAB10, EFCAB11, EFCAB14, EFCAB7,
EFEMP2, EFHB, EFHC1, EFHC2, EFHD1, EFHD2, EFL1, EFNA1, EFNA3, EFNA4, EFNA5, EFNB2, EFNB3, EFTUD2, EGF, EGFLAM, EGLN2, EGLN3, EGR1, EGR2, EHBP1, EHBP1L1, EHD1, EHD4, EHF,
EHHADH, EHMT1, EHMT2, EIF1, EIF1AD, EIF1AX, EIF1B, EIF2A, EIF2AK2, EIF2AK3, EIF2B1, EIF2B2, EIF2B3, EIF2B4, EIF2S1, EIF3A, EIF3B, EIF3D, EIF3E, EIF3F, EIF3G, EIF3H, EIF3I, EIF3K, EIF3M,
EIF4A1, EIF4A2, EIF4A3, EIF4B, EIF4E1B, EIF4E2, EIF4EBP2, EIF4EBP3, EIF4ENIF1, EIF4G1, EIF4G2, EIF4G3, EIF4H, EIF5, EIF5A, EIF5A2, EIF5B, EIF6, EIPR1, ELAC2, ELANE, ELAPOR1, ELAVL1, ELAVL2, ELAVL3,
ELAVL4, ELF1, ELF2, ELF3, ELF5, ELK1, ELK3, ELK4, ELL, ELL2, ELL3, ELMO1, ELMO2, ELMOD2, ELMOD3, ELOA, ELOB, ELOC, ELOF1, ELOVL3, ELOVL6, ELOVL7, ELP1, ELP2, ELP3,
ELP4, ELP5, ELSPBP1, EMC10, EMC3, EMC4, EMC6, EMC7, EMC9, EMD, EME1, EME2, EMG1, EMID1, EMILIN1, EML2, EML3, EML6, EMP1, EMP3, EMSY, EMX1, EN1, EN2, ENAH,
ENDOG, ENDOV, ENG, ENGASE, ENHO, ENKD1, ENKUR, ENO1, ENO3, ENOPH1, ENOSF1, ENOX2, ENPP3, ENPP5, ENSA, ENTHD1, ENTPD4, ENTPD5, ENTPD7, ENTREP1, ENY2, EOLA1, EOLA2, EOMES, EP400,
EP400P1, EPB41, EPB41L1, EPB41L2, EPB41L3, EPB41L5, EPC1, EPC2, EPDR1, EPG5, EPHA1, EPHA4, EPHA7, EPHB1, EPHB2, EPHB3, EPHB4, EPHX2, EPHX3, EPM2A, EPM2AIP1, EPN1, EPOR, EPPK1, EPRS1,
EPS15, EPS15L1, EPS8, EPS8L1, EPS8L2, ERAL1, ERAP1, ERAP2, ERBB2, ERBB3, ERC1, ERC2, ERCC1, ERCC2, ERCC3, ERCC4, ERCC5, ERCC6L2, ERCC8, EREG, ERFL, ERG28, ERGIC2, ERGIC3, ERH,
ERI1, ERI2, ERI3, ERICH1, ERICH6, ERLEC1, ERLIN2, ERMAP, ERMARD, ERN1, ERO1B, ERP27, ERP29, ERP44, ERV3-1, ERVFRD-1, ERVK3-1, ERVV-2, ESCO1, ESF1, ESPL1, ESR2, ESRP1, ESRRA, ESRRG,
ESS2, ESYT1, ESYT3, ETAA1, ETF1, ETFA, ETFB, ETFBKMT, ETFDH, ETFRF1, ETHE1, ETNK2, ETS1, ETS2, ETV1, ETV2, ETV3, ETV4, ETV5, EVA1B, EVA1C, EVI2A, EVI2B, EVI5, EVI5L,
EVL, EVPL, EWSR1, EXD1, EXD2, EXD3, EXO1, EXOC1, EXOC1L, EXOC2, EXOC3, EXOC3L1, EXOC3L2, EXOC3L4, EXOC4, EXOC6B, EXOC8, EXOG, EXOSC1, EXOSC2, EXOSC3, EXOSC4, EXOSC5, EXOSC6, EXOSC8,
EXOSC9, EXPH5, EXT1, EXTL2, EYA1, EYA3, EYA4, F10, F11R, F2RL3, F7, FAABTP, FAAP100, FAAP20, FAAP24, FABP6, FADS2, FAF1, FAF2, FAH, FAHD1, FAHD2A, FAHD2B, FAM107A, FAM107B,
FAM110A, FAM110B, FAM111A, FAM111B, FAM114A2, FAM117A, FAM117B, FAM120AOS, FAM131A, FAM131C, FAM133A, FAM135A, FAM13A, FAM149B1, FAM156A, FAM161A, FAM161B, FAM162A, FAM162B, FAM167A, FAM168A, FAM168B, FAM169A, FAM174C, FAM185A,
FAM187A, FAM193A, FAM204A, FAM216A, FAM219A, FAM219B, FAM220A, FAM221B, FAM222A, FAM222B, FAM227A, FAM227B, FAM228B, FAM229A, FAM229B, FAM234A, FAM32A, FAM3D, FAM53C, FAM76A, FAM76B, FAM78A, FAM86C1P, FAM89A, FAM89B,
FAM8A1, FAM91A1, FAM9B, FAN1, FANCA, FANCB, FANCC, FANCI, FANCL, FANCM, FAR1, FARP2, FARSA, FARSB, FAS, FASN, FASTK, FASTKD1, FASTKD3, FASTKD4, FASTKD5, FAT3, FAT4, FAU, FAXDC2,
FBH1, FBL, FBLN2, FBRS, FBRSL1, FBXL12, FBXL14, FBXL16, FBXL17, FBXL18, FBXL19, FBXL2, FBXL20, FBXL5, FBXL6, FBXL7, FBXL8, FBXL9P, FBXO11, FBXO16, FBXO17, FBXO22, FBXO24, FBXO27, FBXO28,
FBXO30, FBXO31, FBXO34, FBXO36, FBXO38, FBXO48, FBXO5, FBXO6, FBXO7, FBXO9, FBXW11, FBXW2, FBXW5, FBXW7, FBXW8, FCER1A, FCER2, FCF1, FCGR2A, FCGRT, FCHO1, FCHSD2, FCMR, FCRL5, FCRLA,
FCRLB, FCSK, FDFT1, FDPS, FDX2, FDXACB1, FDXR, FECH, FEM1A, FEM1B, FEM1C, FEN1, FER, FER1L5, FERMT2, FERMT3, FERRY3, FEZ1, FFAR2, FGD4, FGD6, FGF1, FGF13, FGF21, FGF22,
FGF5, FGFR1, FGFR1OP2, FGFR2, FGFRL1, FH, FHAD1, FHIP1B, FHIT, FHL2, FHL3, FHOD1, FIBP, FICD, FIG4, FIGNL1, FIMP1, FIP1L1, FIS1, FIZ1, FJX1, FKBP10, FKBP14, FKBP15, FKBP1A,
FKBP1B, FKBP2, FKBP3, FKBP5, FKBP6, FKBP7, FKBP8, FKBPL, FKSG62, FLACC1, FLAD1, FLI1, FLII, FLNA, FLNC, FLOT1, FLOT2, FLRT3, FLT3LG, FLVCR1, FLVCR2, FLYWCH1, FLYWCH2, FMC1, FMN1,
FMNL3, FMO3, FMO4, FMO5, FMOD, FMR1, FN1, FN3K, FN3KRP, FNBP1, FNBP4, FNDC3B, FNIP1, FNIP2, FOCAD, FOLR3, FOS, FOSB, FOSL1, FOSL2, FOXA1, FOXA3, FOXD1, FOXJ1, FOXJ2,
FOXJ3, FOXK2, FOXL1, FOXL2, FOXM1, FOXN1, FOXN2, FOXN3, FOXO1, FOXO3, FOXO4, FOXO6, FOXP1, FOXP2, FOXRED1, FOXRED2, FPGS, FPR1, FPR2, FPR3, FRA10AC1, FREM2, FREM3, FRG1, FRMD3,
FRMD4B, FRMD5, FRMD6, FRMD8, FRRS1, FRS2, FRS3, FRY, FRYL, FSAF1, FSBP, FSD1L, FSD2, FSIP1, FST, FSTL4, FSTL5, FTH1, FTSJ1, FUBP1, FUCA1, FURIN, FUT1, FUT5, FUT8,
FUZ, FXR2, FXYD2, FXYD3, FXYD5, FYB1, FYB2, FYCO1, FYN, FYRD1, FYTTD1, FZD1, FZD2, FZD3, FZD4, FZD8, FZR1, G0S2, G2E3, G3BP1, G3BP2, G6PC3, G6PD, GAB2, GAB3,
GABARAP, GABARAPL1, GABARAPL2, GABBR1, GABPA, GABPB2, GABRA1, GABRB1, GABRP, GABRR1, GAD1, GADD45A, GADD45B, GAK, GAL3ST1, GAL3ST4, GALC, GALE, GALK1, GALK2, GALM, GALNT1, GALNT11, GALNT13, GALNT18,
GALNT2, GALNT4, GALNT5, GALNT7, GALNT8, GALNTL5, GALP, GALT, GAN, GANAB, GANC, GAPDH, GAR1, GARIN1B, GARIN5A, GARNL3, GART, GAS1, GAS2, GAS2L3, GAS6, GAS7, GATA1, GATA2, GATA3,
GATA5, GATA6, GATAD2A, GATAD2B, GATM, GBA1, GBE1, GBF1, GBGT1, GBP2, GBX1, GC, GCA, GCAT, GCDH, GCGR, GCH1, GCHFR, GCLM, GCN1, GCNA, GCNT2, GCSAM, GCSAML, GCSH,
GDA, GDAP1, GDAP2, GDE1, GDF11, GDF15, GDF2, GDF5-AS1, GDF6, GDF9, GDI2, GDPD1, GDPD4, GDPGP1, GEMIN4, GEMIN6, GEMIN8, GEN1, GET1, GET3, GET4, GFAP, GFI1B, GFM1, GFM2,
GFOD1, GFOD2, GFPT1, GFPT2, GFRA2, GFRA3, GFY, GGA1, GGA2, GGA3, GGCT, GGCX, GGNBP2, GGPS1, GGT7, GHITM, GHR, GHRH, GHRL, GHSR, GID4, GIGYF2, GIN1, GINM1, GINS2,
GINS4, GIPC1, GIPC2, GIPR, GJB7, GJC1, GJC2, GJC3, GK, GLA, GLB1, GLCCI1, GLCE, GLG1, GLI1, GLI3, GLIPR1L1, GLIPR1L2, GLIS1, GLIS3, GLOD4, GLOD5, GLRA3, GLRX, GLRX3,
GLRX5, GLS, GLS2, GLT8D1, GLT8D2, GLYATL2, GLYR1, GMCL1, GMDS, GMEB2, GMFB, GMFG, GMIP, GMNC, GMNN, GMPPA, GMPPB, GMPR, GNA11, GNA12, GNAI2, GNAI3, GNAO1, GNAS, GNAT2,
GNAZ, GNB1, GNB1L, GNB2, GNB3, GNB4, GNB5, GNE, GNG11, GNG14, GNG2, GNG3, GNG5, GNG8, GNL1, GNL2, GNL3, GNL3L, GNPAT, GNPNAT1, GOLGA2, GOLGA3, GOLGA5, GOLGA7, GOLGB1,
GOLIM4, GOLM2, GOLPH3L, GOLT1B, GON4L, GON7, GOPC, GORAB, GOSR1, GOSR2, GOT1, GOT2, GP6, GPALPP1, GPANK1, GPAT3, GPATCH11, GPATCH2L, GPATCH3, GPATCH8, GPBP1L1, GPC2, GPC4, GPC5, GPD2,
GPHN, GPHRA, GPHRB, GPI, GPKOW, GPN1, GPN2, GPN3, GPNMB, GPR101, GPR107, GPR108, GPR132, GPR137, GPR137C, GPR141, GPR146, GPR148, GPR15, GPR153, GPR155, GPR157, GPR158, GPR160, GPR161
